Organism: Homo sapiens
Source: GenCC gene-disease validity submissions

Genes (1):
- NDUFB10 (NADH:ubiquinone oxidoreductase subunit B10): limited (unknown, Labcorp Genetics (formerly Invitae)) PMID:28040730

Disease: mitochondrial complex 1 deficiency, nuclear type 35
Identifier: MONDO:0033560
